GO term: ATPase-coupled intramembrane lipid carrier activity
Species: Candida parapsilosis CDC317
Database: Gene Ontology annotations
Description: Catalysis of the movement of lipids from one membrane leaflet to the other, driven by ATP hydrolysis. This includes flippases and floppases.
Identifier: GO:0140326
Parent terms: is a intramembrane lipid carrier activity; is a ATP-dependent activity
Aspect: molecular function
Evidence codes: IEA electronic annotation

Genes annotated directly: enables, IEA (5):
- CPAR2_102700 (uncharacterized protein)
- CPAR2_105400 (putative aminophospholipid-translocating P4-type ATPase)
- CPAR2_303950 (aminophospholipid-translocating P4-type ATPase)
- CPAR2_403840 (aminophospholipid-translocating P4-type ATPase)
- CPAR2_808970 (aminophospholipid-translocating P4-type ATPase)
